Organism: Homo sapiens
Source: MSigDB 2026.2.Hs, GO biological process

Members (37):
- ATF2 (activating transcription factor 2)
- C4B (complement C4B (Chido/Rodgers blood group))
- CD1D (CD1d molecule)
- CDHR2 (cadherin related family member 2)
- CLEC6A (C-type lectin domain containing 6A)
- CLEC7A (C-type lectin domain containing 7A)
- CRTAM (cytotoxic and regulatory T cell molecule)
- FAP (fibroblast activation protein alpha)
- HLA-A (major histocompatibility complex, class I, A)
- HLA-B (major histocompatibility complex, class I, B)
- HLA-DRB1 (major histocompatibility complex, class II, DR beta 1)
- LATS2 (large tumor suppressor kinase 2)
- LBP (lipopolysaccharide binding protein)
- LY96 (lymphocyte antigen 96)
- NAIP (NLR family apoptosis inhibitory protein)
- NLRC4 (NLR family CARD domain containing 4)
- NLRP3 (NLR family pyrin domain containing 3)
- NOD1 (nucleotide binding oligomerization domain containing 1)
- NOD2 (nucleotide binding oligomerization domain containing 2)
- NR4A1 (nuclear receptor subfamily 4 group A member 1)
- PAK1 (p21 (RAC1) activated kinase 1)
- PGLYRP1 (peptidoglycan recognition protein 1)
- PGLYRP2 (peptidoglycan recognition protein 2)
- PGLYRP3 (peptidoglycan recognition protein 3)
- PGLYRP4 (peptidoglycan recognition protein 4)
- PTPRJ (protein tyrosine phosphatase receptor type J)
- SCARB1 (scavenger receptor class B member 1)
- SMO (smoothened, frizzled class receptor)
- SSC5D (scavenger receptor cysteine rich family member with 5 domains)
- STK3 (serine/threonine kinase 3)
- TLR1 (toll like receptor 1)
- TLR2 (toll like receptor 2)
- TLR4 (toll like receptor 4)
- TLR6 (toll like receptor 6)
- TLR9 (toll like receptor 9)
- TREM2 (triggering receptor expressed on myeloid cells 2)
- TSPO (translocator protein)

Gene list: GOBP_DETECTION_OF_BIOTIC_STIMULUS
detection of biotic stimulus
Exact source: GO:0009595
